ornithine metabolic process
Arabidopsis thaliana, Gene Ontology annotations

The chemical reactions and pathways involving ornithine, an amino acid only rarely found in proteins, but which is important in living organisms as an intermediate in the reactions of the urea cycle and in arginine biosynthesis.

Identifier: GO:0006591
Synonyms: ornithine metabolism
Parent terms: is a non-proteinogenic amino acid metabolic process
Child terms with annotated genes: L-ornithine biosynthetic process (2); L-ornithine catabolic process (1)
Aspect: biological process
Evidence codes: IEA electronic annotation; IMP mutant phenotype

Genes annotated directly (3):
- ARGAH2 (Arginase/deacetylase superfamily protein): acts upstream of or within, IMP PMID:22188168
- OTC (ornithine carbamoyltransferase): involved in, IEA
- NATA1 (Acyl-CoA N-acyltransferases (NAT) superfamily protein): acts upstream of or within, IMP PMID:21917546

Further genes annotated to more specific terms (3):
- DELTA-OAT (ornithine-delta-aminotransferase)
- AT4G17830 (Peptidase M20/M25/M40 family protein)
- AT2G37500 (arginine biosynthesis protein ArgJ family)
